Regulator: PBX1 (PBX homeobox 1)
Species: Homo sapiens
Database: RegNetwork

Targets (385):
AATF, ABCB5, ACADVL, ACP1, ACSM3, ACTR1A, ADRB2, AHNAK2, AKAP12, ALDH16A1, ANK2, ANK3, ANKS1B, ANP32AP1, APBB2, APOOP5, ARFGEF1, ARRDC3-AS1, ATP6V1G2, ATP6V1G2-DDX39B, ATPSCKMT, BAHCC1, BARHL1, BBS12, BCL11A,
BCL9, BCOR, BCS1L, BDKRB1, BTBD18, C10orf53, C3orf80, C6orf62, CACNA2D3-AS1, CAMK1G, CAPN12, CBX5, CCDC122, CCDC167, CCDC172, CCDC32, CCL11, CCN2, CDK19, CERS6, CFAP99, CHD7, CHST9, CIBAR1-DT, CLRN1,
CLSTN3, CNOT9, CNTN4, CNTNAP4, COL4A3, COL5A2, CPB1, CRIPT, CTXN3, CUL4A, DCAF11, DDHD1, DDX39B, DEPDC1B, DIO2, DLG3, DLL1, DLX6-AS1, DMBT1, DMD, DNAH2, DNAJB5, DRAIC, DTD2, DTNA,
DUOXA1, EIF2AK3, EML3, EMX2, EPHB1, ESRRG, FAM117A, FAM181A, FCF1, FGF13-AS1, FLAD1, FLJ42351, FNDC3A, FOXRED1, FZD8, GGA3, GID4, GINS2, GLP2R, GPM6B, GPR22, GRPR, H2AC6, H3C1, H4C1,
HAS2, HDGFL3, HEXIM2, HHEX, HOTAIR, HOXA1, HOXA10, HOXA2, HOXA5, HOXA9, HOXB1, HOXB2, HOXB8, HOXC6, HOXD10, HOXD4, HOXD9, HSPB2, HSPB2-C11orf52, IFT122, IL1RAPL1, IL4I1, IL6, INSYN2B, IRS4,
IRX4, IRX5, IVNS1ABP, KCNA2, KCTD18, KIAA0087, KLF9, KRT15, KRT26, LHX2, LHX9, LIF, LINC00379, LINC01085, LINC01091, LINC01101, LINC01622, LINC01625, LINC01734, LINC03122, LOC100505978, LOC100507384, LOC256880, LOC339593, LOC643542,
LRG1, LRRC4C, LRRN3, LRTM1, MAD2L2, MAEL, MED29, MEF2C, MEIS1, MICU2, MID1, MIR1-2, MIR1231, MIR181A1, MIR181B1, MIR216A, MIR216B, MIR3064, MIR3654, MIR3678, MIR3921, MIR3926-2, MIR4264, MIR4271, MIR4437,
MIR4474, MIR4660, MIR4683, MIR4759, MIR5047, MIR548A2, MIR548D2, MIR548G, MIR599, MIR623, MIR659, MIR671, MIR875, MKLN1, MNX1, MOSMO, MROH2B, MRPL40, MSH5, MSH5-SAPCD1, MYH10, NANOG, NBEA, NCDN, NDFIP2,
NGDN, NKX2-8, NMNAT2, NOBOX, NR3C1, NSDHL, NUBP2, NUBPL, NUDT9P1, NUMB, NUP62, NXPH1, OBI1-AS1, OCLN, ONECUT1, ONECUT2, OR13C9, OR13F1, OR1D2, OR1D4, OR1D5, OR1J1, OR1S2, OR2A1, OR2A42,
OR2A7, OR52B4, OR5AU1, OR5D18, OR5M1, OR5M10, OR5P3, OR6B2, OR6K3, OR6Y1, OR8B12, OR8I2, OSBP, OTP, OTUD5, OXR1, P2RY11, P2RY12, P2RY4, PACRG, PALM2AKAP2, PAQR9, PARVB, PASK, PAX6,
PBX2, PBX3, PCAT6, PCDH17, PCDH19, PCDHGA12, PCDHGB7, PCDHGB8P, PF4, PHACTR1, PHF12, PHF23, PHF7, PHGDH, PHLDB2, PHOX2B, PIK3R1, PKNOX1, POC5, POLG2, POLR1C, PPFIBP1, PPP2R5A, PRDM6, PRICKLE1,
PRICKLE2-AS2, PRR14L, PSMG2, PTGR3, PTPRZ1, RALYL, RANBP6, RBM4B, RCN1, RECQL5, RHOB, RHOBTB2, RIOK1, RND3, RNF150, RNF167, RNF43, RORB, RPL36AL, RUNX2, SAMD5, SAP30L-AS1, SCHIP1, SCN3B, SCRT1,
SDHAF2, SEPHS1, SERPINB10, SETD7, SEZ6, SH3D19, SIAH3, SIKE1, SLC13A4, SLC17A4, SLC23A2, SLC25A43, SLC26A10P, SLC6A6, SLC6A9, SMARCA2, SMARCD3, SMC6, SNORA15, SNORD105, SNORD105B, SNORD59A, SNORD59B, SNORD92, SNORD97,
SNTB2, SNTG1, SOX2-OT, SOX3, SOX6, SP3, SPMIP6, SPON1, SPX, SRD5A2, ST8SIA4, STAT6, STOM, STXBP5L, SWI5, SYBU, SYT4, TAT, TATDN1, TBK1, TBL1X, TCF21, TERB2, TGM6, TICRR,
TIGD5, TMEM196, TMOD3, TNFRSF8, TRHR, TRPS1, TUBB4B, TUT1, UBA6-DT, UCHL1, UGP2, UPK1A-AS1, USP35, VANGL1, VAX1, VCP, VSIR, VXN, WFDC6, XDH, XIRP2, XRN2, YWHAZ, ZBTB20, ZC4H2,
ZFAT, ZFHX4-AS1, ZIC4, ZIC5, ZMIZ1, ZNF473, ZNF503-AS2, ZNF516, ZNF536, ZNF608
